Parkinson's disease 7
Homo sapiens, Rat Genome Database disease ontology annotations

An early-onset Parkinson's disease that has material basis in homozygous or compound heterozygous mutation in the PARK7 gene on chromosome 1p36.

Identifier: DOID:0060370
Synonyms: autosomal recessive early-onset Parkinson's disease 7; autosomal recessive early-onset Parkinson disease 7; PARK7; PARK7-RELATED DISORDERS; Parkinson disease 7
Parent terms: is a autosomal recessive disease; is a early-onset Parkinson's disease
Evidence codes: EXP inferred from experiment; IAGP association of genotype and phenotype; ISS sequence or structural similarity

Genes annotated directly (1):
- PARK7 (Parkinsonism associated deglycase): EXP from CTD PMID:28348719; IAGP from ClinVar; IAGP from OMIM; 11 more
